# calcium-dependent protein binding

Organism: Canis lupus familiaris
Source: Gene Ontology annotations
Aspect: molecular function
Evidence codes: IBA biological aspect of ancestor; IEA electronic annotation; IPI physical interaction

Binding to a protein or protein complex in the presence of calcium.

Genes annotated directly (1):
- BGLAP (bone gamma-carboxyglutamate protein): enables, IPI with UniProtKB:P81455 PMID:8218200

Genes annotated directly: enables, IEA (31):
SLC9A1, ANXA1, VLDLR, S100PBP, A0A8I3N5L4, SPACA9, A0A8I3MI36, S100A9, S100A12, ANXA4, ANXA3, CASQ2, TNNC1, S100A2, VPS37C, MASP2, RAC3, CLN3, STMN2, SLC24A4, SYT8, CPNE3, RBM22, S100G, A2M,
PDCD6, A0A8I3PUW7, TSG101, VPS37B, PLSCR3, PEF1

Genes annotated directly: enables, IBA; IEA (15):
CRNN, S100A8, A0A8I3RY45, S100A16, LOC119867319, S100A4, S100A13, SNTN, S100A10, S100A3, S100A5, S100P, S100A1, LOC119881359, A0A8I3QXU3

Identifier: GO:0048306
Parent terms: is a protein binding
